Organism: Homo sapiens
Source: ChEA3 tissue library, skin
Content: genes co-expressed with the factor in samples of this tissue

Co-expressed genes (300):
BACH2 LGR5 LHX2 SLCO2A1 AC005105.2 CDH22 SETBP1 RP3-453I5.2 NPNT RNF152 LMX1B SOSTDC1 NTRK3 EDAR HUNK KALRN KIF12 LRIG3 MRTFB NFIB AMTN MTRNR2L2 PTCH1 WNK1 FAM167A
AFF2 RNF183 AIG1P1 UCP2 GATAD2B STIM2 PELI2 SLC6A1 BMPR2 GRM1 KIAA1217 RP11-452N17.1 PCDHGB1 VCAN ABI3BP PLXDC1 ADAMTS3 RP11-448K10.1 ZMIZ1 CCDC6 DMD AC011242.5 AIF1 PLXDC2 HLF
PCARE GLI3 PYDC2 LGALS8 NCOA2 TSHR RPS3AP42 EGR3 FAM197Y8 SLITRK2 NMNAT2 TET2 CLASP1 IRF2BP2 SH3D19 GLI2 GRHL2 STAC2 MED13 OR7E115P TYROBP BAZ2B RP11-287J9.1 PRDM2 CLIP1
SMOC2 CD34 PLB1 GRIP1 KMT2E TGFB3 HIGD1AP6 FGFR2 FRS2 ABLIM1 HOOK3 AC009060.1 PCDHB12 CHSY1 MTRNR2L1 ROBO1 MTRNR2L8 FAT3 DAAM1 SLC2A3P1 LMO2 SERTAD2 STON2 TJP1 PCDHB14
VTA1P1 SESTD1 BRAF EMP2 GLP1R PNOC WFIKKN2 REST BRWD3 GASK1B PRKX BGN CSRNP3 EFCAB14 LPP MAP3K2 CHCHD7 CLEC5A OTX1 L3MBTL4 ATXN7 HIVEP1 PCDHB16 ZNF711 DICER1
TET3 SH3BP5 ZFYVE9P2 GLI1 TLL1 ATAD2B AFF1 FOXO6 NFIA CTD-2218K11.3 SMAD1 SELENOP PPM1L RP11-384L8.2 AC006427.2 TIAM1 FKBP1AP2 RP1-69B13.2 TRIM33 TSPAN18 FRRS1 RP11-57B24.2 FOSL2 SERTAD4 BCL11A
SMARCA2 GAB1 CREBBP ARL15 PDZRN4 RP3-389A20.5 MTUS1 GJB6 SOBP NCOA3 PSD3 FAM166AP3 LAPTM4A TULP4 PCDHB4 HIPK1 FCER1G FOXI3 ABI1 RFX7 ABCB11 SIGLEC20P PUM2 PCDHB10 EXOC6B
PGAP1 FNBP1L DDI2 EDNRA USP31 PER3 SCAF4 NR2E1 JMY GUCY1A1 PLEKHG4B SLC7A8 CAMK1D ENPEP ALOX12P2 ATF7 RGS6 AFTPH C21orf91 FOXN3 QRSL1P1 IGHV6-1 MTRNR2L12 SCN4B ZC3H6
HEYL BARX2 FZD1 LIFR SULT1E1 HDAC1P2 PLEKHA7 VN1R21P SLC7A2 RNASE6 RP11-188P8.3 OR2V2 ARHGEF26 SPOPL NMNAT1P1 RNF38 MTRNR2L6 SLAMF8 RETREG1 KIAA1328 CNTN4 ZFC3H1 MAX LILRB2 NCOA1
SLC12A6 PLEKHA1 CCSER2 FAM135A RPL5P14 ARNT FBXO25 UBN2 PLEKHG1 ZC3H11A PDE7A JCHAINP1 CTD-2339M3.1 VANGL2 PEG3 PDZD2 FOXO1 SIK3 HIPK3 PLEKHM3 TCF4 RMND5A ETV3 LRRC8B SPTLC3
LRATD1 AC073135.4 HINT2P1 KAT6A SLC44A5 FOXO3 TNRC6C ATF7IP ZHX2 OR5P3 CARS1P2 KLHL3 UBE4B LSM14A MBNL2 SVIL ZBTB33 VPS36 MAFB BHLHE41 LILRA1 PJA2 RASAL2 CILK1 PDCD4
COL14A1 TAF1 SPRY1 CX3CR1 ADAMTSL3 HLA-DQA2 MTSS1 SSPN RP11-797J4.1 GFRA3 EIF4E3 PUM1 MCTP2 ADAMTS17 RASGEF1B COL27A1 BICRAL EP300 NIN RP5-1059H15.1 PEAK1 RP11-274B21.1 BAZ1A KL SOX9

Transcription factor: CREB5 (cAMP responsive element binding protein 5)
